Coffin-Siris syndrome
Xenopus laevis, Alliance of Genome Resources disease annotations

An autosomal dominant intellectual developmental disorder that is characterized by mental retardation associated with coarse facial features, hypertrichosis, sparse scalp hair, and hypoplastic or absent fifth fingernails or toenails.

Identifier: DOID:1925
Synonyms: Coffin Siris/intellectual disability; CSS; dwarfism-onychodysplasia; fifth digit syndrome; short stature-onychodysplasia
Parent terms: is a autosomal dominant intellectual developmental disorder; is a syndrome; is a hypertrichosis; is a Facies; is a Congenital Hand Deformities; is a Micrognathism; is a Multiple Abnormalities
Child terms with annotated genes: Coffin-Siris syndrome 1 (2); Coffin-Siris syndrome 2 (2); Coffin-Siris syndrome 3 (2); Coffin-Siris syndrome 4 (2); Coffin-Siris syndrome 9 (2); Coffin-Siris syndrome 6 (2); Coffin-Siris syndrome 8 (2); Coffin-Siris syndrome 5 (2); Coffin-Siris syndrome 7 (2); Coffin-Siris syndrome 12 (2); Coffin-Siris syndrome 10 (2); Coffin-Siris syndrome 11 (2)
Evidence codes: IEA electronic annotation

Associated genes (2):
- arid1b.L (AT-rich interaction domain 1B L homeolog): implicated via orthology, IEA based on ARID1B (Hsa)
- arid1b.S (AT-rich interaction domain 1B S homeolog): implicated via orthology, IEA based on ARID1B (Hsa)

Further genes annotated to more specific terms (22):
arid1a.L, arid1a.S, arid2.L, arid2.S, bicra.L, bicra.S, dpf2.L, dpf2.S, smarca4.L, smarca4.S, smarcb1.L, smarcb1.S, smarcc2.L, smarcc2.S, smarcd1.L, smarcd1.S, smarce1.L, smarce1.S, sox11.L, sox11.S, sox4.L, sox4.S
